microRNA set: positive regulation of osteoblast differentiation (GO:0045669)
Species: Homo sapiens
Database: miEAA, GO Annotations indirect mature

microRNAs (962):
hsa-miR-3666, hsa-miR-520f-5p, hsa-miR-302f, hsa-miR-622, hsa-miR-548ae-3p, hsa-miR-7-5p, hsa-miR-4649-3p, hsa-miR-4689, hsa-miR-5688, hsa-miR-384, hsa-miR-4468, hsa-miR-633, hsa-miR-130a-5p, hsa-miR-6886-5p, hsa-miR-345-3p, hsa-miR-4778-5p, hsa-miR-4499, hsa-miR-5089-5p, hsa-miR-6732-3p, hsa-miR-200b-3p, hsa-miR-8089, hsa-miR-548f-5p, hsa-let-7a-3p, hsa-miR-7157-5p, hsa-miR-382-5p,
hsa-miR-3175, hsa-miR-550b-3p, hsa-miR-1305, hsa-miR-4753-3p, hsa-miR-3065-5p, hsa-miR-4786-3p, hsa-miR-6859-5p, hsa-miR-1183, hsa-miR-765, hsa-miR-4464, hsa-miR-6867-5p, hsa-miR-6847-3p, hsa-miR-6770-5p, hsa-miR-15b-5p, hsa-miR-454-5p, hsa-miR-329-3p, hsa-miR-548bb-5p, hsa-miR-511-5p, hsa-miR-3923, hsa-miR-6871-3p, hsa-miR-6795-5p, hsa-miR-26a-5p, hsa-miR-548av-5p, hsa-miR-499b-3p, hsa-miR-6893-5p,
hsa-miR-6852-5p, hsa-miR-6131, hsa-miR-5706, hsa-miR-3689a-3p, hsa-miR-6769b-3p, hsa-miR-6788-5p, hsa-miR-133a-3p, hsa-miR-2053, hsa-miR-450b-3p, hsa-miR-6759-3p, hsa-miR-6741-3p, hsa-miR-4465, hsa-miR-619-5p, hsa-miR-450a-1-3p, hsa-miR-2355-3p, hsa-miR-4678, hsa-miR-885-3p, hsa-miR-889-3p, hsa-miR-3118, hsa-miR-4650-3p, hsa-miR-4422, hsa-miR-3121-3p, hsa-miR-4513, hsa-miR-7154-3p, hsa-miR-2052,
hsa-miR-3145-3p, hsa-miR-6835-3p, hsa-miR-320e, hsa-miR-6815-5p, hsa-miR-6772-3p, hsa-miR-4421, hsa-miR-6820-3p, hsa-miR-500a-3p, hsa-miR-4999-3p, hsa-miR-4481, hsa-miR-548h-5p, hsa-miR-138-2-3p, hsa-miR-16-5p, hsa-miR-125b-5p, hsa-miR-5584-5p, hsa-miR-4441, hsa-miR-107, hsa-miR-1285-3p, hsa-miR-519d-5p, hsa-miR-3140-3p, hsa-miR-378a-3p, hsa-miR-520a-3p, hsa-miR-3941, hsa-miR-18a-5p, hsa-miR-5589-3p,
hsa-miR-6790-3p, hsa-miR-4742-3p, hsa-miR-4704-3p, hsa-miR-374a-3p, hsa-miR-574-5p, hsa-miR-4743-3p, hsa-miR-1197, hsa-miR-7156-3p, hsa-miR-7160-5p, hsa-miR-4451, hsa-miR-6802-3p, hsa-miR-766-3p, hsa-miR-223-3p, hsa-miR-6512-5p, hsa-miR-425-5p, hsa-miR-6894-5p, hsa-miR-376a-5p, hsa-miR-193b-3p, hsa-miR-302b-3p, hsa-miR-7-2-3p, hsa-let-7i-5p, hsa-miR-4693-5p, hsa-miR-488-3p, hsa-miR-509-3p, hsa-miR-5739,
hsa-miR-519e-5p, hsa-miR-3122, hsa-miR-3191-5p, hsa-miR-19a-3p, hsa-miR-190a-5p, hsa-miR-548ah-3p, hsa-miR-3192-3p, hsa-miR-124-3p, hsa-miR-429, hsa-miR-3714, hsa-miR-6749-3p, hsa-miR-6822-5p, hsa-miR-3689b-3p, hsa-miR-23c, hsa-miR-4795-3p, hsa-miR-3650, hsa-miR-376c-3p, hsa-miR-615-3p, hsa-miR-1915-3p, hsa-miR-637, hsa-miR-204-5p, hsa-miR-6840-3p, hsa-miR-548az-3p, hsa-miR-877-3p, hsa-miR-23a-5p,
hsa-miR-8080, hsa-miR-4328, hsa-miR-6878-5p, hsa-miR-1237-3p, hsa-miR-365a-3p, hsa-miR-21-3p, hsa-miR-545-5p, hsa-miR-5585-3p, hsa-miR-671-5p, hsa-miR-7109-5p, hsa-miR-4732-3p, hsa-miR-1228-3p, hsa-miR-548ar-3p, hsa-miR-130a-3p, hsa-miR-221-3p, hsa-miR-618, hsa-miR-548c-3p, hsa-miR-4528, hsa-miR-548a-5p, hsa-miR-3689a-5p, hsa-miR-1251-3p, hsa-miR-548d-5p, hsa-miR-2115-5p, hsa-miR-505-5p, hsa-miR-550a-5p,
hsa-miR-7977, hsa-miR-7111-5p, hsa-miR-8066, hsa-miR-3148, hsa-miR-4789-5p, hsa-miR-1178-3p, hsa-miR-222-3p, hsa-miR-130b-3p, hsa-miR-7159-5p, hsa-miR-4723-3p, hsa-miR-28-5p, hsa-miR-6826-3p, hsa-miR-6795-3p, hsa-let-7b-3p, hsa-miR-4687-5p, hsa-miR-6507-3p, hsa-miR-205-5p, hsa-miR-30a-3p, hsa-miR-519d-3p, hsa-miR-4652-3p, hsa-miR-6514-3p, hsa-miR-297, hsa-miR-29b-1-5p, hsa-miR-612, hsa-miR-6771-3p,
hsa-miR-5093, hsa-miR-7113-5p, hsa-miR-1281, hsa-miR-424-3p, hsa-miR-6509-5p, hsa-miR-6817-3p, hsa-miR-6887-3p, hsa-miR-877-5p, hsa-miR-6783-3p, hsa-miR-7106-5p, hsa-miR-5197-5p, hsa-miR-339-5p, hsa-miR-548e-5p, hsa-miR-4473, hsa-miR-548b-5p, hsa-miR-676-3p, hsa-miR-424-5p, hsa-miR-1976, hsa-miR-4282, hsa-miR-8063, hsa-miR-185-5p, hsa-miR-504-3p, hsa-miR-5580-3p, hsa-miR-328-3p, hsa-miR-186-3p,
hsa-miR-3117-5p, hsa-miR-3908, hsa-miR-5682, hsa-miR-301b-3p, hsa-miR-548k, hsa-miR-145-5p, hsa-miR-6800-5p, hsa-miR-1303, hsa-miR-125a-3p, hsa-miR-3689b-5p, hsa-miR-147a, hsa-miR-27b-3p, hsa-miR-23b-5p, hsa-miR-194-5p, hsa-miR-520e-3p, hsa-miR-6757-5p, hsa-miR-4279, hsa-miR-421, hsa-miR-490-5p, hsa-miR-3685, hsa-miR-26b-5p, hsa-miR-7110-3p, hsa-miR-133a-5p, hsa-miR-3940-3p, hsa-miR-6873-3p,
hsa-miR-5589-5p, hsa-miR-532-3p, hsa-miR-6887-5p, hsa-miR-34a-3p, hsa-miR-4804-3p, hsa-miR-3127-3p, hsa-miR-548ad-5p, hsa-miR-4635, hsa-miR-196a-3p, hsa-miR-542-3p, hsa-miR-6504-3p, hsa-miR-4639-5p, hsa-miR-6516-5p, hsa-miR-331-3p, hsa-miR-548aq-5p, hsa-miR-153-3p, hsa-miR-662, hsa-miR-3925-3p, hsa-let-7g-5p, hsa-miR-4748, hsa-miR-30e-3p, hsa-miR-3619-3p, hsa-miR-454-3p, hsa-miR-4476, hsa-miR-372-3p,
hsa-miR-299-3p, hsa-miR-6832-3p, hsa-miR-6768-5p, hsa-miR-135a-5p, hsa-miR-6872-5p, hsa-miR-374b-5p, hsa-miR-6754-3p, hsa-miR-103a-2-5p, hsa-miR-4700-5p, hsa-miR-552-5p, hsa-miR-548n, hsa-miR-4659b-3p, hsa-miR-330-5p, hsa-miR-6883-3p, hsa-miR-577, hsa-miR-4666a-3p, hsa-miR-483-3p, hsa-miR-4747-5p, hsa-miR-3942-5p, hsa-miR-4661-5p, hsa-miR-548az-5p, hsa-miR-20a-3p, hsa-miR-155-5p, hsa-miR-181a-5p, hsa-miR-302e,
hsa-miR-4786-5p, hsa-miR-4685-5p, hsa-miR-8054, hsa-miR-7156-5p, hsa-miR-7114-5p, hsa-miR-3164, hsa-miR-4738-3p, hsa-miR-10a-5p, hsa-miR-139-3p, hsa-miR-4452, hsa-miR-9-5p, hsa-miR-499a-3p, hsa-miR-361-5p, hsa-miR-570-5p, hsa-miR-455-5p, hsa-miR-494-3p, hsa-miR-6073, hsa-miR-569, hsa-miR-196a-5p, hsa-miR-431-5p, hsa-miR-214-3p, hsa-miR-7855-5p, hsa-miR-211-3p, hsa-miR-1304-3p, hsa-miR-520d-3p,
hsa-miR-6134, hsa-miR-557, hsa-miR-3622a-3p, hsa-miR-5011-5p, hsa-miR-1296-3p, hsa-miR-769-3p, hsa-miR-6086, hsa-miR-1252-3p, hsa-miR-3912-5p, hsa-miR-603, hsa-miR-122-5p, hsa-miR-6807-5p, hsa-miR-4676-3p, hsa-miR-193b-5p, hsa-miR-29a-5p, hsa-miR-4485-5p, hsa-miR-3689d, hsa-miR-509-5p, hsa-miR-1910-3p, hsa-miR-325, hsa-miR-515-5p, hsa-miR-4782-5p, hsa-miR-5695, hsa-miR-100-5p, hsa-miR-141-3p,
hsa-miR-6074, hsa-miR-93-5p, hsa-miR-6879-5p, hsa-miR-591, hsa-miR-103a-3p, hsa-miR-6747-3p, hsa-miR-5689, hsa-miR-5002-5p, hsa-miR-519b-3p, hsa-miR-122b-3p, hsa-miR-106b-5p, hsa-miR-6129, hsa-miR-4524b-3p, hsa-miR-6762-3p, hsa-miR-511-3p, hsa-miR-6748-5p, hsa-miR-140-3p, hsa-miR-4691-5p, hsa-miR-34c-5p, hsa-miR-300, hsa-miR-122b-5p, hsa-miR-873-5p, hsa-miR-98-5p, hsa-miR-583, hsa-miR-548x-5p,
hsa-miR-25-3p, hsa-miR-7854-3p, hsa-miR-141-5p, hsa-miR-136-3p, hsa-miR-548ar-5p, hsa-miR-361-3p, hsa-miR-1226-5p, hsa-miR-106a-5p, hsa-miR-497-5p, hsa-miR-4713-3p, hsa-miR-4638-5p, hsa-miR-484, hsa-miR-29c-3p, hsa-miR-5571-3p, hsa-miR-3171, hsa-miR-6837-5p, hsa-miR-4263, hsa-miR-125b-1-3p, hsa-miR-512-5p, hsa-miR-6133, hsa-miR-6802-5p, hsa-miR-6736-3p, hsa-miR-3159, hsa-miR-4477b, hsa-miR-320a-3p,
hsa-miR-6791-3p, hsa-miR-134-5p, hsa-miR-6756-3p, hsa-miR-550a-3-5p, hsa-miR-486-5p, hsa-miR-128-3p, hsa-miR-4772-5p, hsa-miR-6792-3p, hsa-let-7b-5p, hsa-miR-10a-3p, hsa-miR-8079, hsa-miR-548am-5p, hsa-miR-3124-3p, hsa-miR-7158-5p, hsa-miR-1277-5p, hsa-miR-548aw, hsa-miR-4500, hsa-miR-216a-3p, hsa-miR-4439, hsa-miR-520f-3p, hsa-miR-8062, hsa-miR-1537-3p, hsa-miR-8084, hsa-miR-4728-3p, hsa-miR-6849-3p,
hsa-miR-34b-3p, hsa-miR-590-3p, hsa-miR-653-5p, hsa-miR-24-3p, hsa-miR-5196-5p, hsa-miR-892c-3p, hsa-miR-6833-3p, hsa-miR-6734-3p, hsa-miR-548x-3p, hsa-miR-22-3p, hsa-miR-1238-3p, hsa-miR-6765-5p, hsa-miR-30b-5p, hsa-miR-3929, hsa-miR-296-3p, hsa-miR-4469, hsa-miR-95-5p, hsa-miR-146a-5p, hsa-miR-6754-5p, hsa-miR-548i, hsa-miR-6780a-5p, hsa-miR-4458, hsa-miR-181d-5p, hsa-miR-6891-5p, hsa-miR-3170,
hsa-miR-34c-3p, hsa-miR-6838-5p, hsa-let-7a-5p, hsa-miR-6765-3p, hsa-miR-4736, hsa-miR-6849-5p, hsa-miR-1207-5p, hsa-miR-4433b-3p, hsa-miR-3154, hsa-miR-1184, hsa-miR-29b-3p, hsa-miR-500b-3p, hsa-miR-340-5p, hsa-miR-1324, hsa-miR-4455, hsa-miR-200a-3p, hsa-miR-1276, hsa-miR-3662, hsa-miR-7151-3p, hsa-miR-6809-3p, hsa-miR-135b-5p, hsa-miR-6816-3p, hsa-miR-3119, hsa-miR-190b-5p, hsa-miR-3166,
hsa-miR-92a-3p, hsa-miR-106a-3p, hsa-miR-4650-5p, hsa-miR-3681-3p, hsa-miR-146b-5p, hsa-miR-6837-3p, hsa-miR-2278, hsa-miR-4486, hsa-miR-3913-5p, hsa-miR-130b-5p, hsa-miR-548aq-3p, hsa-miR-6892-3p, hsa-miR-6779-5p, hsa-miR-34b-5p, hsa-miR-6499-3p, hsa-miR-6876-5p, hsa-miR-576-5p, hsa-miR-302c-5p, hsa-miR-129-1-3p, hsa-miR-369-3p, hsa-miR-20a-5p, hsa-miR-181b-5p, hsa-miR-7150, hsa-miR-6855-3p, hsa-miR-197-3p,
hsa-miR-500a-5p, hsa-miR-4726-3p, hsa-miR-8064, hsa-miR-6513-5p, hsa-miR-134-3p, hsa-miR-506-5p, hsa-miR-6080, hsa-miR-548s, hsa-miR-548am-3p, hsa-miR-1292-3p, hsa-miR-4472, hsa-miR-4501, hsa-miR-6785-5p, hsa-miR-6734-5p, hsa-miR-640, hsa-miR-548e-3p, hsa-miR-378g, hsa-miR-3190-5p, hsa-miR-19b-3p, hsa-miR-4746-3p, hsa-miR-4418, hsa-miR-5189-5p, hsa-miR-501-5p, hsa-miR-1-3p, hsa-miR-449b-3p,
hsa-miR-764, hsa-miR-1468-3p, hsa-miR-4326, hsa-miR-148a-3p, hsa-miR-3125, hsa-miR-4311, hsa-miR-559, hsa-miR-186-5p, hsa-miR-539-5p, hsa-miR-7-1-3p, hsa-miR-4644, hsa-miR-770-5p, hsa-miR-4731-5p, hsa-miR-5189-3p, hsa-miR-4772-3p, hsa-miR-4667-5p, hsa-miR-5692a, hsa-miR-4306, hsa-miR-7851-3p, hsa-miR-6513-3p, hsa-miR-552-3p, hsa-miR-6793-5p, hsa-miR-518a-5p, hsa-miR-129-2-3p, hsa-miR-6759-5p,
hsa-miR-5091, hsa-miR-363-3p, hsa-miR-3173-3p, hsa-miR-573, hsa-miR-567, hsa-miR-451a, hsa-miR-548ay-5p, hsa-miR-124-5p, hsa-miR-5006-3p, hsa-miR-367-3p, hsa-miR-548aj-5p, hsa-miR-3074-5p, hsa-miR-548t-5p, hsa-miR-32-5p, hsa-miR-607, hsa-miR-6848-3p, hsa-miR-6731-5p, hsa-miR-149-5p, hsa-miR-509-3-5p, hsa-miR-7975, hsa-miR-455-3p, hsa-miR-548g-5p, hsa-miR-452-5p, hsa-miR-6809-5p, hsa-miR-4793-3p,
hsa-miR-548av-3p, hsa-miR-6832-5p, hsa-miR-3924, hsa-miR-4521, hsa-miR-4457, hsa-miR-4255, hsa-miR-548ba, hsa-miR-548j-5p, hsa-miR-6739-5p, hsa-miR-4705, hsa-miR-27a-3p, hsa-miR-6871-5p, hsa-miR-34a-5p, hsa-miR-3655, hsa-miR-6844, hsa-miR-548at-3p, hsa-miR-4428, hsa-miR-302a-3p, hsa-miR-570-3p, hsa-miR-10b-5p, hsa-miR-4272, hsa-miR-9500, hsa-miR-1245a, hsa-miR-4745-5p, hsa-miR-1911-5p,
hsa-miR-4632-3p, hsa-miR-212-3p, hsa-miR-1277-3p, hsa-miR-548l, hsa-miR-6787-3p, hsa-miR-4637, hsa-miR-92b-3p, hsa-miR-4423-3p, hsa-miR-23b-3p, hsa-miR-3916, hsa-miR-4796-3p, hsa-miR-342-3p, hsa-miR-4273, hsa-miR-548ap-5p, hsa-miR-374a-5p, hsa-miR-1266-3p, hsa-miR-6883-5p, hsa-let-7c-5p, hsa-miR-30c-1-3p, hsa-miR-326, hsa-miR-3177-5p, hsa-let-7e-5p, hsa-miR-769-5p, hsa-miR-4703-5p, hsa-miR-519a-3p,
hsa-miR-200a-5p, hsa-miR-3130-3p, hsa-miR-548g-3p, hsa-miR-5698, hsa-miR-218-5p, hsa-miR-410-3p, hsa-miR-362-3p, hsa-miR-6779-3p, hsa-miR-1247-3p, hsa-let-7d-5p, hsa-miR-504-5p, hsa-miR-3691-5p, hsa-miR-8485, hsa-miR-151a-3p, hsa-miR-642a-5p, hsa-miR-214-5p, hsa-miR-195-5p, hsa-miR-3978, hsa-miR-6748-3p, hsa-miR-7976, hsa-miR-142-3p, hsa-miR-4712-5p, hsa-miR-6829-3p, hsa-miR-561-3p, hsa-miR-548o-3p,
hsa-miR-302a-5p, hsa-miR-3137, hsa-miR-302b-5p, hsa-miR-6728-3p, hsa-miR-6727-3p, hsa-miR-6799-5p, hsa-miR-3133, hsa-miR-200c-3p, hsa-miR-665, hsa-miR-3609, hsa-miR-623, hsa-miR-644a, hsa-miR-211-5p, hsa-miR-6811-3p, hsa-miR-4729, hsa-miR-3180-5p, hsa-miR-548o-5p, hsa-miR-383-5p, hsa-miR-1204, hsa-let-7c-3p, hsa-miR-1224-3p, hsa-miR-6843-3p, hsa-miR-548ab, hsa-miR-20b-3p, hsa-miR-5571-5p,
hsa-miR-4446-5p, hsa-miR-6808-5p, hsa-miR-4478, hsa-miR-5680, hsa-miR-199a-3p, hsa-miR-23a-3p, hsa-miR-526b-3p, hsa-miR-381-3p, hsa-miR-1972, hsa-miR-329-5p, hsa-miR-744-5p, hsa-miR-548c-5p, hsa-miR-5590-3p, hsa-miR-378a-5p, hsa-miR-6855-5p, hsa-miR-196b-5p, hsa-miR-5586-3p, hsa-miR-1304-5p, hsa-miR-4711-3p, hsa-miR-17-5p, hsa-miR-4284, hsa-miR-126-3p, hsa-miR-510-3p, hsa-miR-4760-3p, hsa-miR-15a-5p,
hsa-miR-338-3p, hsa-miR-6823-3p, hsa-miR-203a-3p, hsa-miR-548ay-3p, hsa-miR-3920, hsa-miR-6740-3p, hsa-miR-5582-3p, hsa-miR-4793-5p, hsa-miR-4667-3p, hsa-miR-548f-3p, hsa-miR-4766-3p, hsa-miR-485-5p, hsa-miR-660-3p, hsa-miR-892a, hsa-miR-18b-5p, hsa-miR-4764-5p, hsa-miR-4474-5p, hsa-miR-3926, hsa-miR-3689f, hsa-miR-6865-5p, hsa-miR-503-3p, hsa-miR-3146, hsa-miR-148b-3p, hsa-miR-29c-5p, hsa-miR-21-5p,
hsa-miR-1271-3p, hsa-miR-126-5p, hsa-miR-548ae-5p, hsa-miR-645, hsa-miR-512-3p, hsa-miR-520g-3p, hsa-miR-5692b, hsa-miR-4761-5p, hsa-miR-507, hsa-miR-377-5p, hsa-miR-450b-5p, hsa-miR-3942-3p, hsa-miR-30d-3p, hsa-miR-30c-5p, hsa-miR-4768-5p, hsa-miR-6890-3p, hsa-miR-3136-5p, hsa-miR-142-5p, hsa-miR-136-5p, hsa-miR-1273h-5p, hsa-miR-335-5p, hsa-miR-7155-5p, hsa-miR-7844-5p, hsa-miR-4671-3p, hsa-miR-5197-3p,
hsa-miR-548p, hsa-miR-4252, hsa-miR-1307-3p, hsa-miR-3689c, hsa-miR-548ak, hsa-miR-5100, hsa-miR-5699-3p, hsa-miR-4710, hsa-miR-4529-5p, hsa-miR-548ai, hsa-miR-4673, hsa-miR-647, hsa-miR-4762-3p, hsa-miR-4713-5p, hsa-miR-6875-5p, hsa-miR-887-5p, hsa-miR-516b-5p, hsa-miR-3187-5p, hsa-miR-183-5p, hsa-miR-328-5p, hsa-miR-3928-3p, hsa-miR-331-5p, hsa-miR-3197, hsa-miR-943, hsa-miR-4763-3p,
hsa-miR-6514-5p, hsa-miR-3150b-3p, hsa-miR-190a-3p, hsa-miR-4668-3p, hsa-miR-6884-5p, hsa-miR-1253, hsa-miR-383-3p, hsa-miR-4301, hsa-miR-375-3p, hsa-miR-433-3p, hsa-miR-221-5p, hsa-miR-335-3p, hsa-miR-3667-3p, hsa-miR-4781-3p, hsa-miR-20b-5p, hsa-miR-6857-3p, hsa-miR-30d-5p, hsa-miR-6858-5p, hsa-miR-4799-5p, hsa-miR-3680-3p, hsa-miR-3973, hsa-miR-215-5p, hsa-miR-1295b-3p, hsa-miR-548j-3p, hsa-miR-6814-3p,
hsa-miR-6733-5p, hsa-miR-6885-5p, hsa-miR-944, hsa-miR-766-5p, hsa-miR-302d-3p, hsa-miR-6860, hsa-let-7f-5p, hsa-miR-223-5p, hsa-miR-101-3p, hsa-miR-3183, hsa-miR-2116-3p, hsa-miR-5047, hsa-miR-3615, hsa-miR-93-3p, hsa-miR-4755-5p, hsa-miR-4698, hsa-miR-149-3p, hsa-miR-4720-3p, hsa-miR-129-5p, hsa-miR-6895-3p, hsa-miR-6834-5p, hsa-miR-10b-3p, hsa-miR-548au-5p, hsa-miR-4728-5p, hsa-miR-6880-5p,
hsa-miR-3152-3p, hsa-miR-550b-2-5p, hsa-miR-98-3p, hsa-miR-3613-3p, hsa-miR-7847-3p, hsa-miR-1323, hsa-miR-3689e, hsa-miR-3126-5p, hsa-miR-4645-5p, hsa-miR-346, hsa-miR-4670-5p, hsa-miR-4695-3p, hsa-miR-2276-5p, hsa-miR-1297, hsa-miR-6739-3p, hsa-miR-548ah-5p, hsa-miR-7152-5p, hsa-miR-4722-5p, hsa-miR-6800-3p, hsa-miR-301a-3p, hsa-miR-4310, hsa-miR-4661-3p, hsa-miR-4295, hsa-miR-940, hsa-miR-548w,
hsa-miR-202-3p, hsa-miR-505-3p, hsa-miR-489-3p, hsa-miR-6831-5p, hsa-miR-4270, hsa-miR-6778-3p, hsa-miR-6845-3p, hsa-miR-200b-5p, hsa-miR-548ag, hsa-miR-8085, hsa-miR-6780a-3p, hsa-miR-8061, hsa-miR-656-3p, hsa-miR-6127, hsa-miR-6750-5p, hsa-miR-630, hsa-miR-449c-5p, hsa-miR-3153, hsa-miR-4716-5p, hsa-miR-138-5p, hsa-miR-412-3p, hsa-miR-5087, hsa-let-7f-1-3p, hsa-miR-4662a-3p, hsa-miR-181c-5p,
hsa-miR-6506-5p, hsa-miR-4784, hsa-miR-6130, hsa-miR-100-3p, hsa-miR-8055, hsa-miR-638, hsa-miR-6511a-5p, hsa-miR-1470, hsa-miR-1301-3p, hsa-miR-4668-5p, hsa-miR-373-3p, hsa-miR-302c-3p, hsa-miR-1236-3p, hsa-miR-488-5p, hsa-miR-101-5p, hsa-miR-7515, hsa-miR-548a-3p, hsa-miR-219a-1-3p, hsa-miR-520b-3p, hsa-miR-3675-3p, hsa-miR-30b-3p, hsa-miR-1264, hsa-miR-6764-5p, hsa-miR-3616-5p, hsa-miR-6885-3p,
hsa-miR-4760-5p, hsa-miR-2054, hsa-miR-1343-3p, hsa-miR-506-3p, hsa-miR-7852-3p, hsa-miR-4723-5p, hsa-miR-6881-3p, hsa-miR-6851-5p, hsa-miR-3913-3p, hsa-miR-137-3p, hsa-miR-4659a-3p, hsa-miR-548aj-3p, hsa-miR-519c-3p, hsa-miR-4638-3p, hsa-miR-873-3p, hsa-miR-3927-3p, hsa-miR-3156-3p, hsa-miR-30c-2-3p, hsa-miR-3934-5p, hsa-miR-3681-5p, hsa-miR-5195-3p, hsa-miR-3622b-3p, hsa-miR-604, hsa-miR-580-3p, hsa-miR-4684-5p,
hsa-miR-1207-3p, hsa-miR-150-5p, hsa-miR-5692c, hsa-miR-6869-5p, hsa-miR-520c-3p, hsa-miR-4438, hsa-miR-548y, hsa-miR-2114-3p, hsa-miR-4447, hsa-miR-2682-5p, hsa-miR-520h, hsa-miR-6870-5p, hsa-miR-548as-5p, hsa-miR-6875-3p, hsa-miR-29a-3p, hsa-miR-4299, hsa-miR-527, hsa-miR-670-3p, hsa-miR-892c-5p, hsa-miR-4330, hsa-miR-30a-5p, hsa-miR-3664-5p, hsa-miR-495-3p, hsa-miR-6804-3p, hsa-miR-6742-3p,
hsa-miR-513a-5p, hsa-miR-628-3p, hsa-miR-4510, hsa-miR-302d-5p, hsa-miR-192-5p, hsa-miR-6821-3p, hsa-miR-942-5p, hsa-miR-548an, hsa-miR-4722-3p, hsa-miR-634, hsa-miR-3911, hsa-miR-3692-5p
